Organism: Mus musculus
Source: miEAA, GO Annotations indirect mature

microRNAs (4):
mmu-miR-124-3p, mmu-miR-223-3p, mmu-miR-26a-5p, mmu-miR-362-5p

microRNA set: integrin alpha10-beta1 complex (GO:0034680)
